Gene set: B cell:Brain
Species: Homo sapiens
Database: Enrichr library CellMarker Augmented 2021
Set type: marker genes of a cell type
Resource: http://biocc.hrbmu.edu.cn/CellMarker/

Genes (100):
ARHGAP30, ARHGAP9, BIN2, BLK, BTLA, CCR7, CD180, CD19, CD1C, CD22, CD37, CD3E, CD48, CD52, CD53, CD79A, CD79B, CD86, CLEC17A, CLECL1, CYTIP, FCER2, FCMR, FCRL1, FCRL2,
FCRL3, FGD2, FGR, GPR174, GPR65, IGHA1, IGHD, IGHG1, IGHG2, IGHG3, IGHM, IGHV3-23, IGHV3-33, IGKC, IGKV1-5, IGKV3-11, IGKV3-15, IGKV3-20, IGKV4-1, IGLC1, IGLC2, IGLC3, IGLL5, IGLV2-14, IGLV3-1,
IGLV6-57, IKZF3, IL16, IL2RG, IRF4, ITGAL, JAML, JCHAIN, LILRB1, LILRB2, LSP1, LTB, LY86, LY9, MAP4K1, MNDA, MS4A1, NAPSB, NCF1, NCF1B, NCF1C, P2RY10, PAX5, PLEK, PNOC,
PRF1, PTPRC, PTPRCAP, PYHIN1, RASAL3, RHOH, S1PR4, SASH3, SELL, SIT1, SLAMF1, SLAMF6, SNX20, SP140, STAP1, TAGAP, TBC1D10C, TBX21, TCL1A, TLR10, TNFRSF17, TRAC, TRAF3IP3, VNN2, WDFY4
